# metanephric collecting duct development

Organism: Homo sapiens
Source: Gene Ontology annotations
Aspect: biological process
Evidence codes: IEA electronic annotation; IEP expression pattern; ISS sequence or structural similarity

The process whose specific outcome is the progression of a collecting duct in the metanephros over time, from its formation to the mature structure. The collecting duct responds to vasopressin and aldosterone to regulate water, electrolyte and acid-base balance. The collecting duct is the final common path through which urine flows before entering the ureter and then emptying into the bladder.

Genes annotated directly (8):
- PKD1 (polycystin 1, transient receptor potential channel interacting): involved in, IEP PMID:11891195
- PTCH1 (patched 1): involved in, IEP PMID:17850284
- SHH (sonic hedgehog signaling molecule): involved in, IEP PMID:17850284
- PAX8 (paired box 8): involved in, ISS; IEA
- PAX2 (paired box 2): involved in, ISS
- WNT7B (Wnt family member 7B): involved in, ISS
- CALB1 (calbindin 1): involved in, IEA
- AQP2 (aquaporin 2): involved in, IEA

Identifier: GO:0072205
Parent terms: is a collecting duct development; part of metanephros development
